Organism: Homo sapiens
Source: Harmonizome dataset GO Biological Process Annotations 2023
Set type: biological process
Association: gene-biological process associations from curated gene annotations
Measurement: association by literature curation

Genes (8):
GAMT, GATM, MTHFS, PLOD2, PLSCR1, PTDSS1, PTDSS2, SLC27A1

Gene list: cellular modified amino acid biosynthetic process
The chemical reactions and pathways resulting in the formation of compounds derived from amino acids, organic acids containing one or more amino substituents. (Gene Ontology, GO_0042398)
Link: http://amigo.geneontology.org/amigo/term/GO_0042398
